microRNA set: KCNK7
Species: Homo sapiens
Database: miEAA, miRTarBase mature

microRNAs (1):
hsa-miR-335-5p
